# ACAUUAC

Organism: Homo sapiens
Source: miEAA, miRBase Seed family mature

microRNAs (1):
hsa-miR-323a-3p
